# posterior lateral line neuromast

Organism: Danio rerio
Source: FishEnrichr library Phenotype GeneRIF Predicted zscore
Set type: genes predicted for the term from their co-expression with genes already linked to it

Genes (54):
- zdhhc16a (zDHHC palmitoyltransferase 16a)
- opn4xb (opsin 4xb)
- mtf1 (metal-regulatory transcription factor 1)
- smad3a (SMAD family member 3a)
- nme2a (NME/NM23 nucleoside diphosphate kinase 2a)
- csrp1a (cysteine and glycine rich protein 1a)
- gatd3l (glutamine amidotransferase class 1 domain containing 3, like)
- ren (renin)
- rhol (rhodopsin, like)
- cdc14aa (cell division cycle 14Aa)
- opn1lw1 (opsin 1 (cone pigments), long-wave-sensitive, 1)
- tfpi2 (tissue factor pathway inhibitor 2)
- fosab (Fos proto-oncogene, AP-1 transcription factor subunit b)
- il6st (interleukin 6 cytokine family signal transduce)
- opn4.1 (opsin 4.1)
- serpine1 (serpin peptidase inhibitor, clade E (nexin, plasminogen activator inhibitor type 1), member 1)
- pdgfrb (platelet-derived growth factor receptor, beta polypeptide)
- lrp2a (low density lipoprotein receptor-related protein 2a)
- chrna6 (cholinergic receptor, nicotinic, alpha 6)
- egfra (epidermal growth factor receptor a (erythroblastic leukemia viral (v-erb-b) oncogene homolog, avian))
- opn1lw2 (opsin 1 (cone pigments), long-wave-sensitive, 2)
- ddc (dopa decarboxylase)
- slc26a6l1 (solute carrier family 26 member 6, like 1)
- slc12a3 (solute carrier family 12 member 3)
- mmp2 (matrix metallopeptidase 2)
- lrp5 (low density lipoprotein receptor-related protein 5)
- pdgfra (platelet-derived growth factor receptor, alpha polypeptide)
- scube1 (signal peptide, CUB domain, EGF-like 1)
- rho (rhodopsin)
- mul2 (mitochondrial E3 ubiquitin protein ligase 2)
- rbp3 (retinol binding protein 3)
- smad7 (SMAD family member 7)
- hnf1ba (HNF1 homeobox Ba)
- pkd2 (polycystic kidney disease 2)
- dhh (desert hedgehog signaling molecule)
- fosl2 (FOS like 2, AP-1 transcription factor subunit)
- guca1ab.1 (guanylate cyclase activator 1Ab.1)
- draxina (dorsal inhibitory axon guidance protein a)
- inaa (internexin neuronal intermediate filament protein, alpha a)
- ldb2a (LIM domain binding 2a)
- elovl4b (ELOVL fatty acid elongase 4b)
- tfap2c (transcription factor AP-2 gamma (activating enhancer binding protein 2 gamma))
- zbtb16a (zinc finger and BTB domain containing 16a)
- sema6d (semaphorin 6D)
- hs3st3l (heparan sulfate (glucosamine) 3-O-sulfotransferase 3-like)
- ndrg1b (N-myc downstream regulated 1b)
- opn1sw2 (opsin 1 (cone pigments), short-wave-sensitive 2)
- slc4a2a (solute carrier family 4 member 2a)
- abrab (actin binding Rho activating protein b)
- tnfrsf1a (tumor necrosis factor receptor superfamily, member 1a)
- ltbp3 (latent transforming growth factor beta binding protein 3)
- egr1 (early growth response 1)
- igf2b (insulin like growth factor 2b)
- six7 (SIX homeobox 7)
